Organism: Mus musculus (genes given as human orthologs)
Source: Harmonizome dataset MPO Gene-Phenotype Associations
Set type: phenotype
Association: gene-phenotype associations from phenotyping studies of knockout mice
Measurement: association by various assays depending on phenotype

Genes (18):
- XYLT1 (xylosyltransferase 1)
- TRPS1 (transcriptional repressor GATA binding 1)
- CHST11 (carbohydrate sulfotransferase 11)
- MED31 (mediator complex subunit 31)
- SAFB (scaffold attachment factor B)
- NPR3 (natriuretic peptide receptor 3)
- TRIP11 (thyroid hormone receptor interactor 11)
- COL2A1 (collagen type II alpha 1 chain)
- IFT25 (intraflagellar transport 25)
- SOX9 (SRY-box transcription factor 9)
- SMARCAD1 (SNF2 related chromatin remodeling ATPase with DExD box 1)
- NOG (noggin)
- FGFRL1 (fibroblast growth factor receptor like 1)
- CHUK (component of inhibitor of nuclear factor kappa B kinase complex)
- GLG1 (golgi glycoprotein 1)
- FGFR3 (fibroblast growth factor receptor 3)
- EVC (EvC ciliary complex subunit 1)
- NABP2 (nucleic acid binding protein 2)

Gene set: small thoracic cage
reduced size of the bony and cartilaginous structure enclosing the thoracic cavity, consisting of the thoracic vertebrae, ribs, costal cartilages, and sternum (Mammalian Phenotype Ontology, MP_0010103)
Link: http://www.informatics.jax.org/searches/Phat.cgi?id=MP:0010103
